# Colonic Neoplasms

Organism: Homo sapiens
Source: Enrichr library DisGeNET
Set type: genes associated with a disease
Resource: https://www.disgenet.org

Genes (777):
PALD1 TOP2A DES ENPP7 CDX1 LGALS3 DUSP10 GCG KIFAP3 RUNX1 CHRM3 HRH2 APC BTRC POTEF MIR203A SOD2 L1CAM MAPK9 SOX9 NKRF LRG1 SYT1 IGFBP1 PSMB9
TIMP1 SHH TP53 PAWR BCL2 NOTCH1 UGT1A PXN SERPINE1 FSCN1 NME1-NME2 ADRB3 BRD8 RELA BRAF CYP17A1 HPRT1 WT1 SLC22A1 DMBT1 RCOR1 DNMT3A PTH AURKA IGFBP2
NCOA3 DEK MIR222 HRH1 NR1H4 CHUK SH3KBP1 ITGA2 FBP1 UGT1A1 KITLG LAPTM4B KDM1A TGFA CXCL12 ORC6 BCL9 CDK2 ITGB6 LCN2 IL4R TRGV9 BID NAT2 DAG1
XIAP CD44 RASAL1 DDX46 AGER RFC1 PRKG1 ACTG2 LINC01194 PCNA SERPINA4 MMP7 CCL2 PTGS1 CASP6 TGFBR1 DDX53 PLK1 XRCC2 EPAS1 SMAD4 MIR191 ATP2A2 IRS2 TLR5
ERBB2 CEACAM5 E2F1 GSK3B TIE1 PMS2 ACY1 MMP9 CEP55 UHRF1 SERPINB3 MSH2 CCN6 GCH1 B3GNT8 ENDOV AXIN2 CXADR NFE2L2 PDE10A CDKN2A TIPARP CYP2A6 STAT6 NHERF2
BCL2L12 BMP4 LPAR2 SCD NOS2 GAPDH PTH1R G6PD ESRP1 HLA-A RARB TCF19 SULT1A1 CAST CA8 CAV1 LTF TNFRSF10A YPEL3 GCNT3 PLB1 ABCC1 SRPRB KLK1 YTHDC2
ATOH1 PGK1 PKM CLDN7 MAPK8 PRKCD HAPLN1 IFITM3 ZNF350 SND1 SNX9 HRAS FASN CRP GORASP1 CLN3 GUCA2A EGFL7 BAX NIPBL MECOM BAK1 APP NR0B2 KLF4
ITIH5 PRSS2 PIK3CB PRSS58 ITGA1 CALB2 RHOA SERPINB5 DPYD AHCY ABCC5 PROM1 PRR5-ARHGAP8 IRS1 TFF2 DIABLO FOSL1 KSR1 SP1 SPHK1 CDX2 LEF1 RB1CC1 BIRC5 CD40LG
ABCC2 RIOX2 RECK FOXP1 LY6E HNF1B ID3 ITGB4 BAD PSG2 MT1L HSPA1A IL17A TAGLN PIK3CD MT1A PSMB7 LPAR1 GLI3 EGFR FGF18 MIR98 WNT1 LOX PRRT2
CCN2 TCF4 XRCC6P5 BAG1 MIR145 HMGB1 GSTM5 RHOJ IL10 PPARG DLC1 DSC2 TYMP CSK SCRIB TRDV2 TGFB1 NFATC2 CEACAM3 FZD2 CYSLTR1 MAOB ABCA5 AR RASSF1
SPDEF ANIB1 BCL9L IFNG NLK CSF3 PODXL MSH6 BAP1 PTHLH RETNLB MTNR1A OGFR FASLG LCP1 PMEPA1 TLE6 PPARD POLD1 STS XAF1 HGF TFF3 ATR CRYAB
DKK4 CCN4 F2RL3 CLIC1 CCAT1 EIF3I CHRM1 RNF34 S100A4 VWA2 DDX5 CITED2 MIR125A TOMM34 DDX17 MRE11 MAPK1 TIAM1 MEIS1 MCM2 KRAS ERCC1 NQO1 CALR MPZ
METAP2 NDRG2 KRT20 LOXL2 IGF2BP1 TPD52 GRM4 CEMIP NME2 YWHAH APEX1 SLC16A1 PER3 SLC5A5 MEP1A CYP3A4 BIN1 GH1 MLH1 MIRLET7A1 TSC1 CCNB1 BMPR1A DNMT1 NMT1
SULF1 ZDHHC9 TLE5 ADM PARP1 CSNK1A1 ATXN2 UGT1A9 CTLA4 ACVR2A CTNNB1 HDAC3 ILK MATK ROCK1 ITGA3 SHC1 DLD CFH CCL5 ASCL2 CNN1 ABCC4 HSPA8 RSPO2
CCNDBP1 STRA6 ACTB PHLPP1 MUTYH POU1F1 KCNH2 LRATD1 SRP9 FDXR RUVBL1 MMP25 ESR1 JUN PLA2G2A PARP4 MT1H UCP2 S100A8 STAT1 ACTA2 MRC1 NR1I2 CYP1B1 CLDN1
MTHFR SLC26A3 PTK6 CLU MSH3 MUC2 TGFBR2 SAA@ STC1 NOL3 WNT5A SAT1 CAT GUCY1A1 SPEN BCL2L1 EZR IFT38 INPPL1 MKI67 PSME1 PRMT1 MT1X CKB ALOX15
LGR5 TNFRSF6B F2RL1 E2F4 OGA AIFM3 HES1 MT1G TRIP6 TRAF1 REEP5 HPGD IGF1 GHRL VDR CST1 PCP4 CASP3 ITIH4 TNFRSF9 CYP2W1 IL2 MT1F PSMB10 CHKA
DTYMK ITGA7 DKK1 MST1R MMP2 KDR CYP26A1 GSTM1 FAS IL32 CACNA2D1 MGMT MARK2 TTYH2 HLA-C HMGCS2 MAP7 DPP4 YBX1 MSR1 KIF22 SMUG1 SLC5A8 EIF4E KHDRBS3
C1GALT1C1 MOK DLL4 BECN1 CKM MIR215 DCN CYP1A1 CDC23 EPHB2 GRPR PLA2G6 JAK2 ODC1 IGF1R CP KDM6B PRDX1 MIR221 MYC SAA1 MAT2A EFNB2 SERTAD1 IL1RN
CHEK2 PDE5A DACOR1 SEPTIN4 S100A9 MIR34A TBC1D9 TET1 ITGB1 TSGA10 KPNA2 HIF1A F2R U2AF2 ATP7A CALCA HTRA2 PLAU NEU3 HIP1 HK2 ATP5F1E VEGFA POLB SGO1
EFEMP2 MMP13 MDK PSME2 PLA2G7 GCLC MT1B ALG1 FABP6 SPARC ENPP3 AKR1B1 GALNT12 PTPN1 RUNX3 BGN HPP1 TFAP2A GADD45A NGDN SLC52A2 SP4 WNK1 CYP27B1 SRPK1
ALDH1B1 PLA2G4A SESN2 PALLD CCND1 DSTN MIR192 CA4 ITGA4 MT1IP SELE PPM1D PWAR4 CDH2 FERMT1 CXCL10 B2M COMT ADAM10 COL2A1 ABCB1 CCND2 VANGL1 NTN1 ENO1
HSPA5 FAT1 CSF2 PLAUR HNF1A PTP4A3 EGF STAT3 MDM2 DDIT3 ATM CEACAM7 CBR1 FDPS OXT MET ITGA5 CDC16 NOD1 IL1B MAP2K4 CCR7 EDN1 FN1 MAPK3
FGFR4 CCKBR SLCO1B3 GAP43 CHRNA7 UMPS LSR PVR ZEB1 CFL1 TPM3 EIF3E BMP7 CABLES1 ZBTB33 LPL TNF MAP2K7 DEFA5 GSTT1 BCAR1 RAB25 TCF7L2 ENG CD200
SNX1 SLC10A2 CASP8 HLA-G CES2 ADORA3 MUC1 MGAT5 UBE2C PIGR CRIPTO PRSS1 UIMC1 CXCL8 TIGAR ALOX5 CDKN1A DEFA6 TAP1 GLI2 CASR CD40 PIK3CA CISH MT1E
CHEK1 SNAI1 TNFSF4 MT1M HSPA2 GAST ADCYAP1 MMP12 CCL7 ABCE1 AMPD3 RGCC LEP MAP2K6 NOX4 HSF1 LBP HMOX1 POSTN DHX16 CD55 PROP1 EGR1 GABPA PLCB1
LPA SLPI PIK3CG PRKAB1 HTC2 PLPP3 ICAM1 MIR17HG CD109 KIT SMAD3 HDAC2 F5 NME1 CFLAR PLA2G1B XRCC3 GRP IL6 SIM2 NT5C2 HES5 PRKN ACP1 MYB
SASH1 AIM2 YWHAZ FUT1 FGF2 PWAR1 PRKCZ PSMB8 DCC ABCG2 CDH1 TYMS APRT INSIG2 FOLR1 DLG1 DNMT3B NUMB BIRC3 NDUFA13 DMP1 SLC12A9 IGFBP3 FGF19 HRH4
CCL20 EPCAM MT1JP NR0B1 MAGI3 TNFRSF10B GNAS A2M NOX1 NRCAM EPS8 DECR1 EDIL3 MIR143 IGF2 SPINK1 METAP1D NDRG1 SLC2A1 CELF2 EOMES HSP90AA1 CDK5RAP3 MPG CEACAM6
PDCD4 PMP22 RNASE1 LGALS3BP RSPO3 CEACAM1 OBP2A MBD4 ADCYAP1R1 GJA1 AKT1 MT-CO2 PTGS2 HSPB1 AIFM1 ESR2 PCBD2 ZNF148 TNFSF10 BRD4 ADAMTS13 RUNX2 KDM5B PTEN SLC19A1
ZKSCAN3 MMP14 CAV2 MCM5 TACSTD2 NR4A1 ERBB3 MT-CO3 FHIT FLT1 ACHE SRC SYMPK PTK2 MUC5AC NFKB1 ELAVL1 ANAPC1 RAC1 RPL29 OGG1 HLTF MAPK14 TIMP2 INTS6
SPP1 IL15
